Organism: Homo sapiens
Source: Gene Ontology annotations
Aspect: biological process
Evidence codes: IEA electronic annotation; ISS sequence or structural similarity

Genes annotated directly (1):
- SHH (sonic hedgehog signaling molecule): involved in, ISS; IEA

GO term: positive regulation of ureter smooth muscle cell differentiation
Any process that activates or increases the frequency, rate or extent of ureter smooth muscle cell differentiation.
Identifier: GO:2000063
Parent terms: is a positive regulation of smooth muscle cell differentiation; is a positive regulation of multicellular organismal process; is a regulation of ureter smooth muscle cell differentiation
Regulates: positively regulates ureter smooth muscle cell differentiation
